Fusarium sambucinum: curated Gene Ontology annotations
Source: UniProt-GOA
Evidence codes: ISS sequence or structural similarity

methyltransferase activity (molecular function, GO:0008168)
- Q00868 (Enniatin synthase): enables, ISS
